Organism: Rattus norvegicus
Source: Reactome, Enrichment Map gene sets
Note: members projected from human orthologs

Genes (9):
Il6, Il6r, Il6st, Jak1, Jak2, Map2k2, Mapk1, Ptpn11, Tyk2

Pathway: MAPK1 (ERK2) activation
Identifier: 10184179
